microRNA set: GCUGCGC
Species: Mus musculus
Database: miEAA, miRBase Seed family mature

microRNAs (1):
- mmu-miR-2139
